Organism: Mus musculus
Source: miEAA, GO Annotations indirect mature

microRNAs (20):
mmu-let-7e-5p, mmu-miR-1197-3p, mmu-miR-149-5p, mmu-miR-15a-5p, mmu-miR-17-5p, mmu-miR-181a-5p, mmu-miR-20a-5p, mmu-miR-29a-3p, mmu-miR-29b-3p, mmu-miR-3074-5p, mmu-miR-3095-3p, mmu-miR-344d-3p, mmu-miR-344e-3p, mmu-miR-369-3p, mmu-miR-374b-5p, mmu-miR-410-3p, mmu-miR-501-5p, mmu-miR-691, mmu-miR-692, mmu-miR-92a-3p

microRNA set: cartilage development involved in endochondral bone morphogenesis (GO:0060351)
